Organism: Mus musculus
Source: Enrichr library MGI Mammalian Phenotype Level 4 2024
Set type: genes associated with a phenotype
Resource: http://www.informatics.jax.org/

Genes (17):
Zeb1, Pax3, Sox2, Gbx2, Slc26a4, Ror1, Nog, Eya1, Vangl2, Dlx5, Six1, Gata3, Lmo4, Pax2, Pou3f4, Fgf3, Slc25a13

Set: Decreased Cochlea Coiling MP:0003148
